UV protection
Drosophila melanogaster, Gene Ontology annotations

Any process in which an organism or cell protects itself from ultraviolet radiation (UV), which may also result in resistance to repeated exposure to UV.

Identifier: GO:0009650
Synonyms: ultraviolet protection
Parent terms: is a response to UV
Aspect: biological process
Evidence codes: IDA direct assay; IEA electronic annotation; IMP mutant phenotype

Genes annotated directly (4):
- mh (maternal haploid): involved in, IMP PMID:25242033
- phr (photorepair): involved in, IEA
- PolH (DNA polymerase eta): involved in, IMP PMID:25242033; IEA
- Sod3 (Superoxide dismutase 3): involved in, IDA PMID:21635891
